Gene set: phox2b
Organism: Homo sapiens
Source: Harmonizome dataset GeneRIF Biological Term Annotations
Set type: biological term
Association: gene-biological term associations from literature-supported statements describing functions of genes
Measurement: association by literature curation
paired-like homeobox 2b. The DNA-associated protein encoded by this gene is a member of the paired family of homeobox proteins localized to the nucleus. The protein functions as a transcription factor involved in the development of several major noradrenergic neuron populations and the determination of neurotransmitter phenotype. The gene product is linked to enhancement of second messenger-mediated activation of the dopamine beta-hydroylase, c-fos promoters and several enhancers, including cyclic amp-response element and serum-response element. [provided by RefSeq, Jul 2008] (NCBI Entrez Gene Database, 8929)

Genes (14):
- ALK (ALK receptor tyrosine kinase)
- GAD2 (glutamate decarboxylase 2)
- PHOX2B (paired like homeobox 2B)
- IL23R (interleukin 23 receptor)
- ATG16L1 (autophagy related 16 like 1)
- CREBBP (CREB binding lysine acetyltransferase)
- FGF12 (fibroblast growth factor 12)
- NOD2 (nucleotide binding oligomerization domain containing 2)
- HPCAL1 (hippocalcin like 1)
- RET (ret proto-oncogene)
- DBH (dopamine beta-hydroxylase)
- PHOX2A (paired like homeobox 2A)
- HOXB5 (homeobox B5)
- TRIM11 (tripartite motif containing 11)
